Organism: Mus musculus
Source: Alliance of Genome Resources curated wild-type expression
Aspect: anatomical structure

Genes expressed here (1):
- Ostf1 (osteoclast stimulating factor 1): (TS22, knock-in reporter) PMID:28936620

Structure: developing capillary of renal medulla
Identifier: EMAPA:28075
Parent terms: part of developing vasculature of renal medulla
